glucan exo-1,3-beta-glucosidase activity
Arabidopsis thaliana, Gene Ontology annotations

Catalysis of the successive hydrolysis of beta-D-glucose units from the non-reducing ends of (1->3)-beta-D-glucans, releasing alpha-glucose.

Identifier: GO:0004338
Parent terms: is a beta-glucosidase activity
Aspect: molecular function
Evidence codes: ISS sequence or structural similarity; TAS traceable author statement

Genes annotated directly (2):
- BG5 (beta-1,3-glucanase 5): enables, TAS PMID:10092183
- BGL2 (beta-1,3-glucanase 2): enables, ISS PMID:1392589
